long-term synaptic potentiation
Gallus gallus, Gene Ontology annotations

A process that modulates synaptic plasticity such that synapses are changed resulting in the increase in the rate, or frequency of synaptic transmission at the synapse.

Identifier: GO:0060291
Parent terms: is a regulation of synaptic plasticity; is a positive regulation of synaptic transmission
Aspect: biological process
Evidence codes: IBA biological aspect of ancestor; IEA electronic annotation

Genes annotated directly: involved in, IEA (6):
CHRD, NTRK2, NOG, COX16, RELN, SLC8A2

Genes annotated directly: involved in, IBA (6):
CRHR2, GRIN2B, GRIN2C, RGS14, SLC24A1, SLC24A2
